GO term: glycogen biosynthetic process
Species: Nakaseomyces glabratus CBS 138
Database: Gene Ontology annotations
Description: The chemical reactions and pathways resulting in the formation of glycogen, a polydisperse, highly branched glucan composed of chains of D-glucose residues.
Identifier: GO:0005978
Synonyms: glycogen anabolism; glycogen biosynthesis; glycogen formation; glycogen synthesis
Parent terms: is a glycogen metabolic process; is a glucan biosynthetic process
Aspect: biological process
Evidence codes: IEA electronic annotation

Genes annotated directly (1):
- GDB1 (bifunctional 4-alpha-glucanotransferase/amylo-alpha-1,6-glucosidase): acts upstream of or within, IEA
